Organism: Homo sapiens
Source: Enrichr library Rummagene kinases
Set type: gene sets mined from supplementary tables of open-access papers
Resource: https://rummagene.com/

Genes (52):
FZD6, TRHR, ANKRD46, EIF3H, AARD, PABPC1, SAMD12, EXT1, NUDCD1, ABRA, YWHAZ, DCAF13, EMC2, KLF10, RIMS2, PABPC3, RSPO2, UBR5, ENY2, RRM2B, SLC30A8, NCALD, EIF3E, MTERF3, BAALC,
UTP23, ANGPT1, PPM1E, AZIN1, SLC25A32, DPYS, MED30, RNF19A, DCSTAMP, UQCRB, SLC26A7, LRP12, FBXO43, PTDSS1, OXR1, ODF1, ZFPM2, TMEM74, SPAG1, SNX31, ZNF706, TRPS1, RAD21, POLR2K, PKHD1L1,
GRHL2, CTHRC1

Gene list: PMC9476651-Table 4.xlsx-HER2-Type 1 T-helper Cells ERBB2
Study: PMC9476651
